Organism: Macaca mulatta
Source: Gene Ontology annotations
Aspect: biological process
Evidence codes: IEA electronic annotation

Genes annotated directly: involved in, IEA (9):
TRAPPC11, CSTPP1, TBX3, ATG14, LUZP1, SQSTM1, NCLN, SNF8, TAPBP

GO term: regulation of protein complex stability
Any process that affects the structure and integrity of a protein complex by altering the likelihood of its assembly or disassembly.
Identifier: GO:0061635
Parent terms: is a regulation of biological quality
